PD233060
Homo sapiens, Probes & Drugs

Targets (9):
- ALDH1A1 (aldehyde dehydrogenase 1 family member A1): biochemical pActivity 4.6
- FBXO3 (F-box protein 3): biochemical pActivity 6.05
- HPGD (15-hydroxyprostaglandin dehydrogenase): biochemical pActivity 4.85
- HTT (huntingtin): biochemical pActivity 4.85
- LMNA (lamin A/C): biochemical pActivity 4.8
- MAPT (microtubule associated protein tau): biochemical pActivity 5.05
- RAD51 (RAD51 recombinase): biochemical pActivity 5.29
- RORC (RAR related orphan receptor C): biochemical pActivity 4.7
- TGR: biochemical pActivity 5.2
